Organism: Rattus norvegicus
Source: miEAA, GO Annotations indirect mature

microRNAs (5):
- rno-miR-181a-5p
- rno-miR-30c-5p
- rno-miR-34a-5p
- rno-miR-30a-5p
- rno-miR-30b-5p

microRNA set: positive regulation of programmed necrotic cell death (GO:0062100)
